# proline dehydrogenase activity

Organism: Schizosaccharomyces pombe
Source: Gene Ontology annotations
Aspect: molecular function
Evidence codes: IBA biological aspect of ancestor; IDA direct assay; IEA electronic annotation

Catalysis of the reaction: L-proline + a quinone = (S)-1-pyrroline-5-carboxylate + a quinol + H+.

Genes annotated directly (2):
- fap1 (L-pipecolate oxidase): enables, IDA PMID:16233628; IBA
- put1 (proline dehydrogenase): enables, IEA; IBA

Identifier: GO:0004657
Synonyms: proline oxidase activity
Parent terms: is a oxidoreductase activity, acting on the CH-NH group of donors, quinone or similar compound as acceptor
